# response to radiation

Organism: Canis lupus familiaris
Source: Gene Ontology annotations
Aspect: biological process
Evidence codes: IBA biological aspect of ancestor; IEA electronic annotation; ISS sequence or structural similarity

Any process that results in a change in state or activity of a cell or an organism (in terms of movement, secretion, enzyme production, gene expression, etc.) as a result of an electromagnetic radiation stimulus. Electromagnetic radiation is a propagating wave in space with electric and magnetic components. These components oscillate at right angles to each other and to the direction of propagation.

Genes annotated directly (2):
- POLH (DNA polymerase eta): involved in, IBA; IEA
- TXN (thioredoxin): involved in, ISS

Genes annotated directly: involved in, IEA (8):
CDC25A, COL3A1, HUS1, LOC119877459, OGG1, PLK3, RNF168, SMC1A

Further genes annotated to more specific terms (183):
A0A8I3NG29 AANAT ABRAXAS1 ACTR5 AQP1 ATM ATOH7 ATR BABAM1 BABAM2 BAK1 BCL3 BHLHE40 BLM BRCA1 BRSK1 CABP4 CABP5 CACNA1F CACNA2D4 CASP9 CAT CCAR2 CCDC66 CCND1
CDKN1A CDKN2D CEP250 CERS1 CHRD CHRNB2 CLK2 CLOCK CNGB1 CNOT12 CPT1B CRIP1 CRTC1 CRY1 CRY2 DCT DCUN1D3 DDB1 DDB2 DHX36 DSG1 DTL ECT2 EEF1D EGFR
EGR1 EIF2S1 ERCC1 ERCC4 ERCC5 ERCC8 EYA3 FANCD2 FBXL3 FIGNL1 FOXB1 FUNDC2 GNAQ GNAT1 GNAT2 GNAT3 GPR21 GPR52 GPR88 GPX1 GRK1 GRM6 GUCA1B GUCY2F H2AC25
HOXA1 HRAS ID2 IL12A IL12B INIP INO80 INTS3 INTS7 LIG4 LOC610150 MAP2K7 MAP3K20 MAP3K4 MAPK13 MEN1 METTL3 MFAP4 MMP1 MMP2 MMP3 MMP9 MTA1 N4BP1 NABP1
NABP2 NEDD4 NET1 NIPBL NLRP1 NOG OPN1LW OPN1SW OPN3 OPN4 OPN5 PARP1 PAXIP1 PCLAF PDE6B PDE6C PER1 PER2 PER3 PLN POLD3 POLK PPID PPP1CA PRCD
PRIMPOL PRKAA1 PRKCD RAD1 RAD51 RAD9A RBM4B RELA RFWD3 RGR RGS9BP RHBDD1 RHNO1 RHO RHOB RP1 RPE65 RUVBL2 SCN11A SDE2 SFRP1 SFRP2 SIK1 SIRT6 SLC24A4
SMPD1 SPRTN STK11 SYNPO TAFA2 TANK TICRR TIMP1 TMEM109 TMEM161A TNF TOPBP1 TP53 TP53I13 TRIM32 TRPM1 TULP1 TYR U2AF1L4 UBE2B UIMC1 USF1 USP1 UVSSA WRN
XPA XPC XRCC4 XRCC5 XRCC6 YAP1 YY1 ZRANB3

Identifier: GO:0009314
Synonyms: response to electromagnetic radiation stimulus; response to radiation stimulus
Parent terms: is a response to abiotic stimulus
Child terms with annotated genes: response to light stimulus (137); response to ionizing radiation (57); cellular response to radiation (87)
